nuclear-transcribed mRNA catabolic process, nonsense-mediated decay
Candida parapsilosis CDC317, Gene Ontology annotations

The nonsense-mediated decay pathway for nuclear-transcribed mRNAs degrades mRNAs in which an amino-acid codon has changed to a nonsense codon; this prevents the translation of such mRNAs into truncated, and potentially harmful, proteins.

Identifier: GO:0000184
Synonyms: mRNA breakdown, nonsense-mediated decay; mRNA catabolic process, nonsense-mediated; mRNA catabolism, nonsense-mediated; mRNA degradation, nonsense-mediated decay; nonsense-mediated mRNA decay; nuclear mRNA catabolic process, nonsense-mediated decay
Parent terms: is a nuclear-transcribed mRNA catabolic process
Aspect: biological process
Evidence codes: IEA electronic annotation

Genes annotated directly (2):
- CPAR2_502910 (uncharacterized protein): acts upstream of or within, IEA
- DCP2 (decapping enzyme complex catalytic subunit): acts upstream of or within, IEA
